Organism: Homo sapiens
Source: ChEA3 tissue library, lymphatic
Content: genes co-expressed with the factor in samples of this tissue

Co-expressed genes (300):
CYP1D1P, RP11-629O4.1, RP11-444C12.1, RPL17P12, EEF1A1P37, KB-1410C5.1, CCNB1IP1P2, RP11-325K19.3, AC002486.3, RP11-472G23.3, RPL7AP23, OR4P4, LEUTX, RP11-420L9.2, RP11-241I20.4, EBLN1, OSTCP6, AC019178.3, CTD-2533K21.3, UBE2CP4, PCNPP3, HOXD11, RP11-90E9.1, OTOL1, FABP5P10,
WNT3A, TEX13A, ERHP2, HDGFL1, RP11-395L14.13, AC111200.7, SUB1P3, TERF1P1, RP1-263J7.2, RPL23AP88, RP11-252I13.1, CH17-140K24.5, SUMO1P4, RP11-548K12.10, ACTR3P3, CYCSP39, KRT18P9, AC073135.2, AQP7P2, NHP2P2, RP11-441A11.1, OR2V1, CTD-2538A21.1, CACNG7, LL0XNC01-221F2.2,
MAPK6P2, NPM1P13, KB-1090H4.2, RP11-953B20.2, RP11-174O3.1, GS1-388B5.6, RP3-507I15.1, ARHGAP42P3, CCDC169-SOHLH2, COX20P1, RPL7L1P5, RPS4XP4, RPL36AP55, RP13-75G22.1, NPIPA2, GXYLT1P2, GS1-184P14.2, PCDHA8, RPSAP73, VN1R110P, RHOT1P3, TEX36, FABP5P12, NRARP, PLBD2,
EIF3FP1, RP11-137J7.3, RPL17P37, XAGE3, RP11-713H12.1, DNM1P28, RP11-758I14.3, SFPQP1, CTD-2515C13.1, SLX9P1, RPL23AP26, UBE2NP1, RP11-681N23.1, ANP32CP, FABP5P7, RP11-382N13.3, RPL6P27, GNAQP1, PTMS, RP11-3J10.7, GOLGA6L3P, BCAR1P2, ARMC10P1, RP11-101E5.7, SETP7,
CTD-2311A18.1, RP11-466H18.1, NPM1P51, ATP6V1G3, CEACAM1, SEPHS1P7, LAMP3, OSTCP2, RP3-399J4.2, PPP1R11P2, RPL12P39, PSMD12P1, HSPB1P2, FAM27E2, RP13-140E4.1, RPL13AP5, AC004837.3, RP11-426K3.1, THEM7P, FBXL7, GSTO3P, CLVS2, TMEM31, RPL19P13, RP11-805F19.4,
NAP1L1P1, AC009065.1, HSPE1P21, RPS24P13, RP11-255I10.1, RP4-580O19.2, HMGA1P1, TCF7L1, TBX1, SNRPEP4, RP5-878I13.2, CEACAMP7, RP11-293F5.8, RP11-748H22.1, ABBA01000934.1, TMEM88, HSP90AB2P, TSPAN18, RPS7P13, HNRNPA1P60, FTH1P15, SNRPFP1, SCNN1B, AC007551.2, RAP1BP3,
HMGN2P10, RP11-564C24.1, SUCLA2P2, RP11-212D19.4, HSP90B3P, TULP3, PCOTH, RPL37P6, CYB5R3, NID1, RPL36AP53, COX6A1P2, TPT1P13, TUBB2BP1, TBX18, SLC25A15P4, EIF2AP4, RP11-345K9.3, AC092570.4, WWTR1, EHD2, KRT18P19, STATH, AC111155.1, HIPK4,
AC007618.3, RCN1P1, SLC30A3, RP1-317E23.6, HMGN1P30, ANXA2P3, RPS26P6, YWHABP1, MOCS1P1, MSANTD3-TMEFF1, RPL24P7, FUCA1P1, RHOJ, TET1P1, ATP5F1AP8, PABPC1P2, RP11-142L4.3, RP11-599J14.2, RP4-576H24.4, RP11-386G11.11, GAPDHP33, HERC2P7, BCAR1P1, SSTR5, RP11-468E2.6,
NANOS3, RP1-273G13.2, RP11-3K16.1, DGAT2L6, RHOQP2, CCT6P2, NRG3, RWDD4P2, DMTN, MANSC1, EPAS1, RPL23P4, GABBR2, MFAP2, MTCO1P14, RP11-124D9.1, FKBP4P7, CACNG6, HMGN2P15, MRPL50P2, RP11-445P17.5, RP11-671M22.4, EIF4E2P2, RP11-510M2.7, MRRFP1,
RP13-444K19.1, RP11-889L3.4, HHIP, HSPE1P3, RPS3AP3, RP11-436H11.1, SETP12, NYAP1, CHCHD4P4, NR2F2, DAG1, KCTD12, RP11-85G20.2, PRRG1, SGIP1, TERF1P3, RPL12P25, NDUFAF4P3, AC091654.7, AC073072.7, DNAJB4, NACAD, TCF15, SMAGP, HNRNPA3P10,
RAP1BP1, RP11-1012A1.7, CBX1P1, HMGA1P6, PRCP, RPL36AP15, CTC-429C10.7, FDX1P1, AWAT2, CKS1BP3, RP11-573D15.1, HMGB1P18, RP11-403B2.10, GS1-304P7.1, RPS26P3, POLR2MP1, RP11-735A19.3, RP11-388G3.1, RP11-276H19.4, ANXA2P1, RP1-273G13.1, RP11-671E7.1, RPL35AP21, RP11-58A17.2, RPL23AP59,
SPATA12, AC113404.1, RP11-210H10__A.1, HMGN1P18, WASF1, TTYH3, CALM3, DENND10P1, PDPN, HNRNPCP8, RP13-122B23.9, OR1L8, MT-ND6, RPL36P18, RPS24P6, GORASP2, SORBS2, SSX2B, RPS26P2, FOXC2, CIMAP1D, TEX28, AC023283.1, HNRNPDP1, HMGB3P1

Transcription factor: TGIF2LX (TGFB induced factor homeobox 2 like X-linked)
